Late infantile CLN1 disease
Homo sapiens, Orphanet rare diseases and associated genes

Identifier: ORPHA:699734
Parent terms: is a CLN1 disease

Associated genes (1):
- PPT1 (palmitoyl-protein thioesterase 1): disease-causing germline mutation(s), PMID:32412666 PMID:34733232 PMID:7637805
